abnormality of b cell physiology
Homo sapiens, Harmonizome dataset HPO Gene-Disease Associations

An abnormality of the physiological functioning of B cells. (Human Phenotype Ontology, HP_0005372)

Link: http://compbio.charite.de/hpoweb/showterm?id=HP:0005372
Set type: phenotype
Association: gene-phenotype associations by mapping disease genes to disease phenotypes
Measurement: association by data aggregation

Genes (110):
- ERMAP (erythroblast membrane associated protein (Scianna blood group))
- STX1A (syntaxin 1A)
- CDSN (corneodesmosin)
- CD81 (CD81 molecule)
- TCN2 (transcobalamin 2)
- RBM8A (RNA binding motif protein 8A)
- ADA2 (adenosine deaminase 2)
- MVK (mevalonate kinase)
- RAG1 (recombination activating 1)
- IKBKG (inhibitor of nuclear factor kappa B kinase regulatory subunit gamma)
- LRBA (LPS responsive beige-like anchor protein)
- ELANE (elastase, neutrophil expressed)
- TNFRSF11A (TNF receptor superfamily member 11a)
- PRKCD (protein kinase C delta)
- CNBP (CCHC-type zinc finger nucleic acid binding protein)
- CD79A (CD79a molecule)
- BTK (Bruton tyrosine kinase)
- IL2RA (interleukin 2 receptor subunit alpha)
- JAK3 (Janus kinase 3)
- COG6 (component of oligomeric golgi complex 6)
- RAG2 (recombination activating 2)
- SPINK5 (serine peptidase inhibitor Kazal type 5)
- PLCG2 (phospholipase C gamma 2)
- MAN2B1 (mannosidase alpha class 2B member 1)
- TGFB1 (transforming growth factor beta 1)
- CD40LG (CD40 ligand)
- GBA1 (glucosylceramidase beta 1)
- NHEJ1 (non-homologous end joining factor 1)
- ICOS (inducible T cell costimulator)
- CXCR4 (C-X-C motif chemokine receptor 4)
- PNP (purine nucleoside phosphorylase)
- CIITA (class II major histocompatibility complex transactivator)
- TNFSF12 (TNF superfamily member 12)
- CARD11 (caspase recruitment domain family member 11)
- SP110 (SP110 nuclear body protein)
- ITK (IL2 inducible T cell kinase)
- ERCC3 (ERCC excision repair 3, TFIIH core complex helicase subunit)
- IFIH1 (interferon induced with helicase C domain 1)
- IGHM (immunoglobulin heavy constant mu)
- CFTR (CF transmembrane conductance regulator)
- GTF2H5 (general transcription factor IIH subunit 5)
- ERCC2 (ERCC excision repair 2, TFIIH core complex helicase subunit)
- KRT9 (keratin 9)
- STAT3 (signal transducer and activator of transcription 3)
- SCARB2 (scavenger receptor class B member 2)
- IGLL1 (immunoglobulin lambda like polypeptide 1)
- LRRC8A (leucine rich repeat containing 8 VRAC subunit A)
- PSMB8 (proteasome 20S subunit beta 8)
- DOCK8 (dedicator of cytokinesis 8)
- SETX (senataxin)
- UNG (uracil DNA glycosylase)
- ZBTB24 (zinc finger and BTB domain containing 24)
- COL1A1 (collagen type I alpha 1 chain)
- DCTN4 (dynactin subunit 4)
- CCBE1 (collagen and calcium binding EGF domains 1)
- DNMT3B (DNA methyltransferase 3 beta)
- PMM2 (phosphomannomutase 2)
- TYK2 (tyrosine kinase 2)
- MS4A1 (membrane spanning 4-domains A1)
- BLM (BLM RecQ like helicase)
- NBN (nibrin)
- FAT4 (FAT atypical cadherin 4)
- SFTPA2 (surfactant protein A2)
- PSG1 (pregnancy specific beta-1-glycoprotein 1)
- AK2 (adenylate kinase 2)
- CASP8 (caspase 8)
- RFXAP (regulatory factor X associated protein)
- PSTPIP1 (proline-serine-threonine phosphatase interacting protein 1)
- FASLG (Fas ligand)
- FAS (Fas cell surface death receptor)
- B2M (beta-2-microglobulin)
- ADA (adenosine deaminase)
- DCLRE1C (DNA cross-link repair 1C)
- CD19 (CD19 molecule)
- STING1 (stimulator of interferon response cGAMP interactor 1)
- CD79B (CD79b molecule)
- SH2D1A (SH2 domain containing 1A)
- ATM (ATM serine/threonine kinase)
- IL2RG (interleukin 2 receptor subunit gamma)
- CD27 (CD27 molecule)
- PIK3R1 (phosphoinositide-3-kinase regulatory subunit 1)
- KRT1 (keratin 1)
- RFX5 (regulatory factor X5)
- AICDA (activation induced cytidine deaminase)
- WAS (WASP actin nucleation promoting factor)
- SLC46A1 (solute carrier family 46 member 1)
- CR2 (complement C3d receptor 2)
- IKBKB (inhibitor of nuclear factor kappa B kinase subunit beta)
- BLNK (B cell linker)
- LAMTOR2 (late endosomal/lysosomal adaptor, MAPK and MTOR activator 2)
- VPS45 (vacuolar protein sorting 45 homolog)
- ZAP70 (zeta chain of T cell receptor associated protein kinase 70)
- TCF3 (transcription factor 3)
- PIK3CD (phosphatidylinositol-4,5-bisphosphate 3-kinase catalytic subunit delta)
- KLHDC8B (kelch domain containing 8B)
- XIAP (X-linked inhibitor of apoptosis)
- NFKB2 (nuclear factor kappa B subunit 2)
- RMRP (RNA component of mitochondrial RNA processing endoribonuclease)
- TNFRSF13C (TNF receptor superfamily member 13C)
- CD40 (CD40 molecule)
- MYD88 (MYD88 innate immune signal transduction adaptor)
- CASP10 (caspase 10)
- CAVIN1 (caveolae associated protein 1)
- EPG5 (ectopic P-granules 5 autophagy tethering factor)
- MOGS (mannosyl-oligosaccharide glucosidase)
- IL21 (interleukin 21)
- RNF168 (ring finger protein 168)
- TNFRSF13B (TNF receptor superfamily member 13B)
- SMARCAL1 (SNF2 related chromatin remodeling annealing helicase 1)
- RFXANK (regulatory factor X associated ankyrin containing protein)
